Organism: Mus musculus
Source: Gene Ontology annotations
Aspect: biological process
Evidence codes: IEA electronic annotation; IMP mutant phenotype; ISO sequence orthology

Genes annotated directly (6):
- Runx2 (runt related transcription factor 2): acts upstream of or within, IMP (regulates fibroblast growth factor receptor signaling pathway) PMID:15136142
- Nog (noggin): involved in, IEA; ISO
- Hhip (Hedgehog-interacting protein): acts upstream of or within, IMP PMID:12569124
- Sulf1 (sulfatase 1): involved in, IEA; ISO
- Fam20c (FAM20C, golgi associated secretory pathway kinase): acts upstream of or within, IMP PMID:22615579
- Lrit3 (leucine-rich repeat, immunoglobulin-like and transmembrane domains 3): involved in, IEA; ISO

Further genes annotated to more specific terms (26):
- Prdm14 (PR domain containing 14)
- Smoc2 (SPARC related modular calcium binding 2)
- Wnt4 (WNT family member 4)
- Spry2 (sprouty RTK signaling antagonist 2)
- Spry4 (sprouty RTK signaling antagonist 4)
- Prkd2 (protein kinase D2)
- Nptn (neuroplastin)
- Thbs1 (thrombospondin 1)
- Fgfrl1
- Apln (apelin)
- Ngfr
- Itgb1 (integrin beta 1 (fibronectin receptor beta))
- Spry3 (sprouty RTK signaling antagonist 3)
- Gpc1 (glypican 1)
- Shisa2 (shisa family member 2)
- Tcf7l2 (transcription factor 7 like 2, T cell specific, HMG box)
- Pdgfb (platelet derived growth factor subunit B)
- Ctnnb1 (catenin beta 1)
- Sulf2 (sulfatase 2)
- Spry1 (sprouty RTK signaling antagonist 1)
- Fgfbp3
- Wnt5a (WNT family member 5A)
- Dstyk (dual serine/threonine and tyrosine protein kinase)
- Fgfbp1
- Creb3l1 (cAMP responsive element binding protein 3-like 1)
- Nrxn1 (neurexin I)

GO term: regulation of fibroblast growth factor receptor signaling pathway
Any process that modulates the frequency, rate or extent of fibroblast growth factor receptor signaling pathway activity.
Identifier: GO:0040036
Synonyms: regulation of FGF receptor signaling pathway; regulation of FGF receptor signalling pathway; regulation of FGFR signaling pathway
Parent terms: is a regulation of signal transduction; is a regulation of cellular response to growth factor stimulus
Regulates: regulates fibroblast growth factor receptor signaling pathway
Child terms with annotated genes: negative regulation of fibroblast growth factor receptor signaling pathway (17); positive regulation of fibroblast growth factor receptor signaling pathway (10)
